Organism: Homo sapiens
Source: Enrichr library BioPlex 2017
Set type: proteins that physically interact with the named protein or belong to its complex
Resource: http://bioplex.hms.harvard.edu/

Genes (30):
CTNNAL1, DTNB, GOLGA2, GORASP1, IFT74, IFT81, KIF2A, KLHL11, LZTS2, MAPK9, MCMBP, MELK, MTMR4, NDUFB9, PODXL, PODXL2, PPP4R3A, PREP, PTPN14, PTPN21, SNTB2, SPAG5, TTC19, USP15, USP47,
UTRN, WDR47, WWC1, WWC2, ZBTB10

Gene set: RHPN1
